# ZNF699 (zinc finger protein 699)

Organism: Homo sapiens
Source: ChEA3 tissue library, adipose
Content: genes co-expressed with the factor in samples of this tissue

Co-expressed genes (299):
WRN, MFAP3, RIC1, TMF1, ACBD3, SPTY2D1, LCORL, ZNF805, ZMYM4, EDRF1, FBXW8, METTL15, BICD1, ZNF468, ZNF417, PFN1P2, ZBTB35, NSUN3, GPATCH2L, KLHL42, ATP10D, EIF2AK3, ARK2N, MED6, RP11-177B4.1,
RBM12B, ZRANB1, GNB4, ZNF81, TMEM161B, KIF27, ZNF614, MTAP, ZNF701, ERCC6L2, TANGO6, ZNF773, TTC5, CSNK1G1, CTD-2331H12.8, PALB2, ARMH4, OTULIN, TMEM260, STX17, TASOR2, ZNF649, MCPH1, ALG10, ZNF484,
EXOC8, CSNK1A1, STAM, SNAPC1, TMED7-TICAM2, ZNF816, MOB1A, GALNT7, MTERF1, PUS7L, CHML, UBE3A, DYRK2, CSPG4P11, TCP11L1, TAOK1, ZNF586, ZDHHC20, GCC2, RLIM, ANKRD18EP, PRKG1, ZCCHC7, ZNF808, SPECC1L,
NOL10, USP46, IGSF5, KPNA6, DNMBP, BEND3P3, EAF1, TIMM23B, RP5-1021I20.4, PARG, TTC21B, AMZ1, CTB-75G16.1, CHM, PTPRG, OR2C3, HOXA6, NOP14, SGMS2, RP11-98J23.2, HSPA14, PSPC1, NAV2, PRELID2, GOLM2,
AC093724.2, RNF2, FSIP1, ZNF573, ITPRIPL2, CERS6, PDPK2P, PHF20L1, ZNF256, ROCK1, ZNF525, SLC35F5, CSPG4P10, GUSBP2, LRRC37A15P, TMOD3, FAM168A, ZDBF2, SLC26A2, BIRC6, ZFP90, ZNF543, STX6, SRGAP2, NBEA,
FUT4, ZNF17, ZBTB38, PLEKHA8, RP11-211G3.2, ADAM21, SCN8A, FNDC3A, NBPF20, ADAM17, AP4E1, RCN1, SUGT1, ZNF197, PRIM2, RP11-317B17.4, HAPSTR1, GTF3C4, CTTNBP2NL, MAP9, KLHL28, ZNF718, ZBED6, HDX, KRT18P31,
ZZZ3, SBF2, NUFIP2, ZNF101P2, TOGARAM1, MGAT2, PTPN9, RP11-458D21.5, FRG1HP, KRAS, DHX29, RLF, C3orf38, ZNF354C, MAN2A1, SLC2A13, RP11-467J12.4, BMS1P2, AC006116.20, UHRF2, CUL5, PRR4, ZNF286A, SLC30A5, PRPF18,
CHSY3, CREB1, RAD9B, DHX8, CEP152, SMG1P2, HEATR1, RNF32, MIB1, KDM5A, TRPM7, SCN9A, EPB41L5, AFF4, RHOBTB2, CDC40, CDC42EP3, FGF14, DNAH14, RTL1, FNDC3B, SPOPL, PRDM5, NBPF1, SLC22A4,
AGO2, IQCH, CDYL2, LTN1, ZNF629, N4BP2, ZC3H12C, ACTG1P3, PARGP1, RPL18P10, CENPN, ALG1L2, ZNF790, INSL6, NT5C1B, KLHL11, LINC03124, RC3H2, ZNF611, DUXAP9, RBM12, ZC3HAV1L, CSNK2A1, PDPK1, ANKRD26,
TUNAR, DPY19L4, BMS1P22, KRT8P39, USP45, TRIM17, DIP2B, GNRHR, TNFRSF10A, TAF2, BMS1P4, ZNF626, EPG5, STPG4, SMURF1, KCNJ13, KRT8P46, FANCC, ZNF516, FAM216A, PMM2, REV3L, VIRMA, KLHL9, PELO,
GANC, WDFY3, RP3-449O17.1, ZNF555, HNRNPU, RRN3P2, DNAJC16, PHB1P12, DHX57, RP11-27I1.4, CTC-527H23.1, ZNF623, DUSP19, ARFGEF1, KDM5B, PDXDC2P, EIF2S3, FAM91A1, USP38, MRPS31P4, SMIM8, NPM1P26, ZNF140, ABL2, CC2D2B,
SPECC1L-ADORA2A, FER1L5, CASP8AP2, MIER3, CDK12, ZNF283, DNAJC13, BMS1, TSNAX-DISC1, SCN1A, ZNF267, BMS1P1, TUT7, NVL, IL1RAP, FLG, MOSMO, HMBOX1, DNM1P47, TGFBR3L, RSU1P3, KATNIP, ARHGAP5, IQUB
